# dorsal motor nucleus of the vagus (vagal nucleus)

Organism: Homo sapiens
Source: Harmonizome dataset Allen Brain Atlas Prenatal Human Brain Tissue Gene Expression Profiles
Set type: tissue
Association: gene-tissue associations by differential expression of gene across tissues
Measurement: gene expression by microarray

High expression (1236):
NPS, PTPRH, ENO3, NPW, HPCAL1, PLPP4, CRIP1, NPY2R, TMEFF2, LOC645769, COL17A1, P4HA2, SCG2, LINC01116, CRIM1, CMAHP, TBX3, RUNX1, SLC2A13, TAC1, HOXA4, QDPR, SNCA, PHOX2B, HOXB4,
GRP, PTPRN, PPM1N, TFAP2B, ISM1, PACSIN2, EDIL3, AVEN, ARL8B, TUSC1, SCN7A, FBXO7, NXPH1, C5orf58, AKAIN1, DGKB, PROK1, KIF21A, KLHDC8B, SLC5A12, SERPINA5, GPR176, HOXB5, CPEB1, S100A10,
FDCSP, ANXA2P1, CNST, PRPH, CHGB, FAM174A, HPCAL4, LINC02381, PROC, RNF152, TMEM54, LOC728392, PODNL1, LOC100288911, GET1, HOXD3, TMED8, LOC100240735, BEX5, ADAMTS9, GPR83, IZUMO2, CRYGC, SH3BGRL2, HTRA4,
SLC26A11, SBDSP1, TRIM58, HPRT1, ATP6V1D, ANXA2P3, SOD1, B3GNT1, IFI27, MAP1A, SELENOV, GAL, PRKCD, LBX1-AS1, SUSD2, ENDOD1, APMAP, RBAKDN, TUSC3, HABP4, DYSF, TM4SF4, PERP, FNDC9, LINC00029,
MCAM, MAP2K1, AUH, GABARAPL2, KIF3A, NAP1L5, CATSPERT, TRPV2, DBH, OAZ1, NPFF, PAEP, PEG3, GAP43, PGAP4, BEX4, LRBA, MLN, MFSD11, TMEM233, ARHGAP36, SMIM24, CCNDBP1, LOC727930, SERINC1,
KCNIP4, DHRS7, SNX30, SUSD5, HTR2A, CNTNAP1, ADCYAP1, PITHD1, DNER, OLIG1, SAMD11, ARHGEF28, RRAGA, PRKAR1A, GALNT11, KCNB1, TERF2IP, PCDH7, STBD1, MIGA1, TLX3, MRFAP1, SVEP1, CHP2, BORCS7,
NCOA7, ANXA2, TBC1D9B, PKDREJ, TRIM55, BHMT2, HOXB3, NEFM, GABRE, TCEAL7, NAP1L3, SMIM10L2B, ZNF252P, RBP4, GABRB1, C16orf82, NIPSNAP3A, PRSS50, BIK, CHRNA3, PTS, KPTN, MOAP1, FXYD5, RET,
SLC9A9, TBX2, CFDP1, SEPTIN8, LINC00954, DLG1, CYP2C8, QPCT, WDR11, HTR5A, HTR4, SAMSN1, SYT17, RAD17, SLC9A6, LOC100240734, CMTM8, GABARAPL1, CYB5D2, ANKRD42, DIRAS3, HOXB2, EID1, NEGR1, RAB2A,
TEX19, CD5, POU6F2, TENM1, SKAP1, FRRS1L, OAT, TCAF1, SLC35G2, NAP1L2, LAYN, KLHL20, STAG3L4, PCBD1, SRD5A1, TTC39A, HOXB-AS3, S100A6, AQP11, MSRB2, STAT4, PTGER1, EML2, RPS6KA2, ASPG,
REEP5, TPPP3, AGPS, SHC2, PCBP3, CALCRL, CARD16, WNT4, LNPK, PCDHA3, SUGT1, UBFD1, GUCY1B1, RALA, TRIM25, FAM135B, PTGER4, CKMT1B, RTN4, CGREF1, HOXD12, RASGRF2, NCMAP, ANKRD6, NOMO1,
STX16, ONECUT1, ME1, SMARCA1, CAMTA1, FLJ37201, SARAF, CALB1, NR0B1, NDN, CLTA, PRDX5, TRPC2, SLC5A7, CFAP97D1, LMO4, LRRC2, PALM2AKAP2, HSP90AA1, SELP, HS3ST3A1, PRXL2B, MAP2K4, AHI1, TMEM14A,
TSC22D3, BPGM, ANXA6, PRRG3, STAMBPL1, ECE1, MAOB, ATP2B4, AKAP12, NAA20, SNCG, PSMD10, TGOLN2, KIF5A, CNTN6, HOXA3, SPIN2A, CD164L2, GPC3, AHNAK2, CTSLP6, NINJ2, TFPI, MAGEF1, ZNF713,
ZBTB42, ULK4P3, OSTF1, APLP2, ANKRD65, NEFH, TMX4, STRAP, NPFFR2, HOXA2, SKAP2, DYNLRB1, ARHGDIG, SCOC, SLIT3, GGNBP2, SEMA3G, STX11, GCKR, PNMA2, CMAS, USP14, CCDC187, TTC7B, VWA5A,
NR1I2, FILIP1L, LOC100130691, NPTN, PTGFR, NRG2, NIPSNAP3B, TMEM41B, MTMR6, PDZK1, LCN2, GSTT2, RAMP3, CLTC, HGSNAT, DEMA1, COPS8, TRPM4, SIAE, INPP5F, FAM177A1, ADCYAP1R1, LINC00475, ALDH5A1, PRUNE2,
ATP1B3, HBEGF, DNAJA2, ESYT1, CD276, GSDME, SLC6A2, SPAG7, SBDS, SOST, B3GALT6, ARMCX3, LINC01114, MORF4L1, CLEC4G, KL, SCPEP1, SPRYD7, RGMB, CYP4X1, GPR173, SLC3A1, FNDC10, IFITM10, INSYN2A,
CHRNA6, ECEL1, HTR3A, GPR158, PAX2, TNFRSF21, CLRN1, ASB1, CD55, GNE, TEX38, PXK, POU4F2, ARHGAP22, TNNC2, SNAP91, TMEM17, PRKCB, POTEE, PALM3, PEDS1, PFKP, SLC10A4, NEFL, PBX3,
TPTE2P3, CDC50A, PACRG, HOXD1, TLR5, ELMO3, PIGP, SCCPDH, YWHAB, SMIM10L2A, PJA2, MGAT4C, RNF115, GREB1L, UBC, RRBP1, ACTC1, ANK2, PCDHB15, PDE11A, PSMC2, RAB1A, TMEM132E, TMEM130, MAGED2,
NPB, MTMR9, HERC4, CYP17A1, CHIC2, FSIP1, VPS35, LINC01346, RNF7, RPS6KA3, TMEM242, HACD3, APCDD1, DIPK1A, CDKN2B, NPHS1, RUNDC3B, MGAT4A, LRP2, THEM4, PLD3, DRD5, DDC, HSPA12B, STARD3NL,
ITFG1, ATP7A, DNAJC6, RAMAC, PTH1R, PAX8, DPH3, C11orf97, SSTR1, MSMP, NAPB, OPTN, SYTL2, PPP3CB, DNASE2B, CROT, MAOA, NOL3, SLC12A5, PGRMC1, NKIRAS1, STAT5A, CIMAP1B, TLCD2, OXR1,
DNAAF1, RPH3A, TMEM102, HS3ST3B1, DNAJB9, SLC16A3, NAPG, ARVCF, CCDC198, CDH6, CHRFAM7A, AKAP19, SUPT7L, MMUT, PLAAT2, CKMT1A, AIG1, ZFYVE28, PDLIM4, RHOXF2B, SMIM14, SLC18A2, APOA5, PDIA3P1, ECHS1,
ABLIM1, CEP170P1, TMEM45A, MORF4, RCVRN, TEC, DPPA4, LOC100126784, CCDC170, WNT5A, ABCD1, TSPYL4, AKR1C3, PCDHAC1, FXYD7, MAP4, MAPK10, CHRNA7, SUCLA2, SOSTDC1, HTATSF1, PDIA3, CTSL, HSPA1A, OSBPL9,
MAGI1, PINK1, CASD1, INPP5A, DHX58, SDCBP2, DDHD2, PPP2R5B, SNX9, NRP2, UBE2V2, SNX14, AKIRIN1, FAM133A, BMP8A, HLA-DOA, ABCF3, LOC728819, PIK3IP1, SERPINB8, DAPK1, PPP1R13B, GABARAPL3, UNC80, UPRT,
DKK2, SLC41A2, CNTN4, ATP1A3, CDC42SE2, ZNG1A, PHLDA2, PCDHA5, CNN1, PLAC8, CCDC30, APBB3, YWHAH, SLC50A1, RUBCNL, SLC17A5, DNAJA4, TM2D3, DKK3, MRFAP1L1, BCO2, GCH1, TTC29, NFE2L1, PTPRA,
ARL6, TM7SF2, HACD1, SLCO1A2, BCHE, PCMT1, RNF217, MTHFS, TMCC3, MAB21L1, VAMP1, LAMP5, DGKK, TRO, CLSTN2, SNRPN, LOC729739, ELOVL4, IGIP, PRR5L, DPY30, DMBT1, MATN1, PAM, PLAAT3,
CRABP1, STARD4, NYAP2, ABCA13, ATP6V1H, RETREG1, CLSTN1, NT5E, MPHOSPH6, FKBP3, SLC12A1, CPEB2, PRDM13, MAP1LC3B, TNIP3, STN1, LARP1, MED10, KLHL42, RAB3GAP1, PVR, GPR149, RIT2, PDGFB, CYB561,
HCG4, OCIAD1, SCN9A, EMB, MMP10, MYBPC2, KLRF1, TLX2, DPPA2, RAB6B, NUDC, GGPS1, GJB6, SPOCK3, LOC649294, LOC100131532, DXO, CCDC68, RAB27B, NLK, BAIAP2L2, PCDH19, KCNQ1OT1, CD27, HOXA7,
KLLN, SGCZ, GRIN3A, GLS, RGS2, PRKN, SLC46A2, GZMB, EPS8L1, RNASEL, KIF1A, LVRN, GBA3, BCAS2, SLC25A27, AKR1C1, TUBA4A, SGSM1, TXN, ARL14, GALNTL5, BEX2, OR2A12, SEZ6L2, CERT1,
NUDT2, CELF4, TRIM37, ALOX5, RCAN2, IMPG1, CPAP, TMEM59L, MTX2, HIGD1A, LOC442293, SYT10, LGMN, FRMPD1, PTPN20, ENG, ZDHHC2, PCDHA1, CCDC90B, ESPNL, FLJ12825, RAB10, LRRK2, ANO10, NKX6-1,
PDHB, KCNJ12, EMC3, HMBOX1, FIGN, PRIMA1, SH3GLB1, CREB3L3, MPO, ENPP2, TPD52, PGAP6, PTPRE, UBE2B, LOC400750, SPIN2B, CRHR1, DHRS7B, DGCR2, APOOL, CHRNB4, PSMD12, SYCP2, RARRES2, GNAT2,
TMEM255B, CSRP3, REG3A, SLC35F4, TMED10P1, CADM1, MEIS1, GBX2, PCYOX1, PPBP, ENPP1, SEC23IP, PLCB4, ZNF541, SPHAR, SEC11C, ANXA5, ST8SIA6, PF4, LINC01588, PLEKHB2, EGR2, TSHZ1, HSPA5, DOCK6,
PTPRG, RAB18, ZNF300, AGTR1, MGC39545, C1orf87, MAP9, TRPM2, SURF6, CYP46A1, PREPL, ABHD4, GDA, STXBP3, CTXN2, RGS4, PNMA3, ENTREP3, ART4, COPS7A, ZMAT3, SLC60A1, CALY, ANKRD29, IL1RAPL2,
CLDN3, BARHL1, LGI1, FAM47E, NPNT, TMEM50B, PDE5A, CTSB, TH, CDH22, ANAPC13, PTCD2, CEACAM7, KLF5, ASAH2, ZSCAN4, TRPC1, CYP4Z1, ABCC3, UBL3, MCF2L2, CLRN2, PNPLA6, FXN, PPBPP2,
SYNE1, CAPN12, TPPP, KCNC2, FAIM2, RFTN1, DYNLT3, MELTF, AGT, DYNLT5, GNAS, PIR, TMEM245, ARL6IP1, HTR2C, PARK7, CKMT2, PNMT, MRPL20, RABGGTB, HUS1B, PSD4, COPS5, SLC7A4, RTN1,
SRSF8, HOXA-AS2, EPB41L3, SESTD1, CAPNS1, LRRN3, TDRD10, SYT15, NEIL2, SST, FKBP9, CYP27C1, IFTAP, VSTM2A, OCLN, TMEM100, SRP14, POMGNT2, TOM1L2, TEX26, CADPS, GNG8, PIGZ, DNAH1, INPP1,
PPP2CA, GRB10, EIF3J-DT, HYAL3, PAX3, KCTD1, PTCHD1, FSTL3, CT47A3, SIDT2, TAX1BP1, PLCL1, PCSK1N, MFSD6, CD3G, TSPAN19, TMEM126B, RASGEF1A, TBCA, POTEJ, UAP1L1, ELAVL2, ATP6V1C1, ZNF503, MYCBP2,
PIP4P2, CD200, ADAMTS18, RESP18, SPATS2L, CNTN1, IMPA1, JPH3, RAB2B, EXOC6B, CHPF, OR2L8, SPOCK2, SYNGR3, FECH, DSTN, ANKRD17, NDUFA12, OLIG3, FSCN2, GYG2, CYLD, LRRC4C, STAT6, PARP3,
ECPAS, CDKN2D, ACYP2, OXTR, GPRASP1, RCAN3, IL15, COX17, TMEM190, MYO7A, ATP6V1B2, SELENOT, ENO2, WFDC11, ITGA4, HSP90B1, GYG1, EPB41L1, CFAP119, SCO1, FNDC11, SCN3B, NMS, RAB22A, LOC100287049,
RASA1, C7, SLMAP, RARB, C1D, ZFP42, CPPED1, FAM86DP, CXXC5, DGKG, CAPSL, GALR1, VSTM1, ELK3, SCX, PTGR3, RHOC, CABCOCO1, GSTO1, LINC00938, MAPK9, VAT1L, TSPYL2, MDH1, RTL8C,
GJA1, NRP1, SLC9D1, FHAD1, RDH11, CARTPT, CRLF1, REG1A, FLOT2, CCPG1, CYSTM1, BOLL, GARRE1, CTSL3P, ZFHX4, SLC6A12, TUBB2A, RSPH1, PADI2, CYRIB, ZNF295-AS1, RAB11A, CHMP4B, PPCS, GYPE,
AKR1B1, CEP170B, GSG1L, MTCP1, MINDY3, FGL2, SHC1, PRNP, VDAC3, LOC388882, RAB6C, FLOT1, AOC4P, ANO2, TRHDE, PCBP1, FABP6, MAN1B1-DT, LINC02875, MCFD2, CALCR, DCN, CFAP161, EIF4E1B, SV2C,
KLHL1, NDUFA5, TACC1, SRI, DGLUCY, LILRB1, GLRX2, CREBL2, DCUN1D4, ABLIM2, LRP11, TXK, FBP1, PEBP1, CIMIP1, RCCD1, SUCNR1, SLC44A3, ST8SIA4, FGF7P6, BAIAP3, SLC66A3, TIMM17A, MXRA7, CYB5R1,
CFAP45, PLPP1, TMEM255A, NUDT16L2P, PTPMT1, TUBB4B, MAGEL2, VPS13A, FBXO27, CHRNA4, WIF1, MECOM, LOC729722, TAOK2, NGRN, DDRGK1, DTNA, FAM43A, UHMK1, C4orf33, MAP3K19, CPNE7, STEAP2, HHIP, IL4R,
ITPRIPL2, CTHRC1, MAP1LC3A, ERCC6L2, SWI5, MORN4, TACSTD2, SPATA20, PSMA8, FBXO17, SLC6A19, GRPEL2, ENPP4, HSPB8, RAB11FIP1, GUCY2F, HLA-L, FBXL16, B4GALT6, CYS1, HDAC11, PTGES, USP4, SLC39A2, CYP2S1,
GPR68, VGF, FABP1, EMC2, POLN, TMEM143, NENF, CIMIP5, MATN1-AS1, HSPBP1, SPACA5, SIX6, SLC7A5, SESN1, CMIP, ZC3HAV1, PPIP5K1, AMPH, LURAP1L, EPS15, AARSD1, FBXW2, TMEM35A, HERC2, SERPINB9,
OXCT1, CLIC5, LRRTM3, RNF6, LRRC37A3, PRH2, TNFSF12, MDN1, FOSB, CCDC80, DMGDH, RGPD4-DT, C1orf52, NDRG4, ACADS, ZMAT4, AMPD2, SLC30A3, DDAH1, LYSMD4, XPNPEP3, TSPAN1, BORCS5, ZMYND11, SPTBN1,
SGIP1, ETS1, SLC22A4, EPPK1, DPYS, EFCAB12, CHRNB3, SERPINE1, LOC100287525, HNF1B, LOC646050, ACTR10, UBE2N, BAG3, ERP44, SLC38A4, SERPINB6, ADSS1, OAS1, ALK, DNAJC21, SLC22A17, FBXO2, TFB1M, FBXO9,
LIG4, FAIM, RPS6KA6, SGSH, GSTM3, H19, POLD4, ZYG11A, C3orf62, GABRG2, NKX6-2, CNTNAP4, CREG2, FBXO48, ATP8A1, RWDD2A, SVOP, GLIPR1L2, FAR1, ZFAND6, UBXN10, CD6, BEND6, COPS6, DOLK,
TINCR, RFK, LOC100294033, PPP1R2B, SLC27A4, VCP, PPP1R2, LDHD, CACNG2, DNASE1L1, TENM2, PDCD5, ITPRID1, ASIC4, PABPC1L2B, GUCY1A1, SULT2B1, S100B, BLCAP, CPA4, PAXIP1-AS2, PPIP5K2, BET1, WDFY1, FGF14,
BLOC1S2, MAP1B, KRT23, FN1, CISD2, HSPD1, TRAM2, WTIP, STK32C, PLCXD3, MAN1A1, LONRF3, SAA1, ASCC1, CFAP52, GLUD1, SERTM1, LOC387820, VSTM4, CDH1, TEX2, HSDL1, LDHC, DSTNP3, ERAS,
COPS4, PLEKHA8, SH3KBP1, MLPH, TOM1L1, RBMXL3, NOMO2, MSANTD1, ZCCHC2, CFAP107, FGF7P3

Low expression (372):
FAM53B, VCF1, UNC13D, ZNF649, INTS15, MAST4, TRABD, SLC19A2, MTNAP1, KRTAP19-5, RPS15A, LAS1L, ZNF416, BCDIN3D, NOX1, SEH1L, CCDC57, RPL19, EZH2, ZNF232, DPH7, OMP, NUTM2E, RPLP0, SHMT1,
SNRPD2, RPL13AP20, PLEKHG6, RPL13A, TLR9, SLFN12, H2AC17, H2BC26, SLC37A4, ALPK1, TIGD1, AGO1, GRTP1, PPP6C, H2BC10, TPRX1, SLC25A5P1, ZNF324, MRPL11, PKD1, TOMM22, TAS2R40, KLK14, H4C14, RBMX,
ZNF718, ZNF177, TNRC18, CTDP1, COL6A6, AMOTL1, TRPV3, ZNF628, PAX1, LOC644762, RPS16, RPS10, KRTCAP3, MYB, DLG4, RPSA, KLK7, OGT, ZNF555, ZNF703, EMX2OS, ZNF354A, PIWIL4, H4C11, SLC25A5,
TMSB4XP8, RPS29, ZNF775, KRT76, DTD2, ZNF256, GMPS, HNRNPL, PEX10, ESRRA, POLE, RPS15, KRTAP12-3, GZMM, SSR3, ARIH2OS, H4C12, ATXN7L2, RPS4X, PLEKHF2, WDR43, SOX18, H2BC9, NOXRED1, BSPH1,
SKIDA1, GSR, CFAP46, CXorf65, JOSD2, RSPRY1, KRTAP6-2, SIRAL1, ZCCHC4, KCTD7, ZNF782, AFMID, FREY1, ZNF92, SECISBP2L, SLC6A8, OR10H5, TNFRSF10B, GMEB2, RPS10P7, LRTM3, LOC200726, CCNJ, DMRTA1, SRRD,
LHX2, LTB4R2, UGT2B17, STX10, SP3, TIGD6, RNPEPL1, PILRB, DLX2, IPO13, LCE3D, PHF13, UNC5A, SFPQ, LOC100128843, SEL1L3, ZNF700, PHF12, TLCD5, RPL35, CABP4, DPP9, HSPBAP1, ZNF692, SSX9P,
OTX1, FOXN4, CYP4F2, IGHG2, TOR2A, ATAD3C, FLJ13744, SLC35B2, CEP250, OTUD7A, ZNF552, C3orf22, RPL23AP82, GGT2P, CD300E, ANP32A, MAP3K11, ARHGEF16, GALNT4, CDC42SE1, NOA1, BCL2L11, DIMT1, ZNF862, QSER1,
MAMSTR, H2BC7, MAGI2, NFKBID, PLEKHG3, USPL1, SFN, LMO7, PLA2G3, CNFN, SLC9A2, LOC731157, COX8C, OR4K2, MATN4, RAVER1, COX4I2, ANKRD33B, DTX2, VCF2, OR10H4, RPL9, H2BC6, H4C6, RXFP3,
H4C13, KRTAP4-1, PPP4R3A, LOC646938, RPL32, ZNF205, INTS10, CNIH4, ZNF695, MRPS12, PIK3C2B, HAUS3, PLA2R1, TMEM256, C6orf15, DMRTA2, ATP5MJ, TFAM, LEAP2, MUTYH, ZNF581, FASTKD5, EPOR, CSNK1D, CCDC77,
GMIP, KRTAP21-2, H2BC13, WDR3, HILPDA, ZNF337, LYPD2, OR7D4, MAML1, HPS1, KRT8, GIP, LINC01205, MED13L, GTF2H1, LINC01548, FLJ34521, ZNF445, TNS4, RGSL1, SNRPD2P1, NMRAL1, ZNF195, KLF14, CSTF1,
SPATA31J1, NFKB1, HINFP, YIPF2, DOK7, GPR179, ACP3, RDH5, ADAT3, CEP78, ZNF358, LIMD1, LOC441528, PARPBP, POLH, HMX3, IL25, USP6NL, WDR89, FUZ, LBR, TOMM20P4, DNAJC14, ZBTB35, CYP3A43,
H2AB2, RBPJL, IL10, CCL22, PPP1CC, RPSAP52, TNF, PRRX1, C2orf42, LENEP, STYX, H2AC15, MYCN, APRT, CDH24, PHB2, ZNF268, KCNJ13, LY6G6F, ZNF511, RPL17, WT1-AS, ARSI, OSGIN1, ZNF444,
C20orf204, H2BC5, SHKBP1, UTF1, C20orf141, NR2C2AP, LOC644006, SSR2, DCUN1D3, RPS5, SPINK2, RPL24, RPS25, ZCRB1, PDE4D, C19orf25, LOC100130171, PDGFC, ZNF646, NFKBIA, DHX35, DGKQ, EIF3H, POLR1H, DGCR8,
GPR150, THOC6, RASD2, CHAMP1, NRAP, H2AC7, ZNF321P, FAM111B, GDNF, ARL9, NLRP6, PDCL, USP36, OR52R1, NEUROG3, QSOX2, ANKRD2, FLJ36848, TRA2B, USP17L25, THOC2, CSTF2T, CAPN11, LOC90246, STOML3,
H2AC25, SERPINE3, HSF2BP, WDR97, CIP2A, UBOX5, LRRC70, RNF207, LSM2, BAGE3, HMGXB3, IRAK2, LRRC4B, MYO1H, CFP, SPATA12, CPED1, OTUD7B, FANCF, FBXW11, KRT71, LIN9
